histone ubiquitination
Homo sapiens, Harmonizome dataset GO Biological Process Annotations 2023

The modification of histones by addition of ubiquitin groups. (Gene Ontology, GO_0016574)

Link: http://amigo.geneontology.org/amigo/term/GO_0016574
Set type: biological process
Association: gene-biological process associations from curated gene annotations
Measurement: association by literature curation

Genes (10):
UBE2E1 UBR2 UHRF1 UBE2N RNF20 WAC RAG1 UBE2B UBE2A RNF40
